Gene list: isg15
Organism: Homo sapiens
Source: Harmonizome dataset GeneRIF Biological Term Annotations
Set type: biological term
Association: gene-biological term associations from literature-supported statements describing functions of genes
Measurement: association by literature curation
ISG15 ubiquitin-like modifier. The protein encoded by this gene is a ubiquitin-like protein that is conjugated to intracellular target proteins upon activation by interferon-alpha and interferon-beta. Several functions have been ascribed to the encoded protein, including chemotactic activity towards neutrophils, direction of ligated target proteins to intermediate filaments, cell-to-cell signaling, and antiviral activity during viral infections. While conjugates of this protein have been found to be noncovalently attached to intermediate filaments, this protein is sometimes secreted. [provided by RefSeq, Dec 2012] (NCBI Entrez Gene Database, 9636)

Genes (23):
SULF2, TNF, HIF1A, NEDD4, TP63, IFNL3, TLR3, ISG15, UBR1, IFNG, NEDD8, KRAS, IFNA1, USP21, EIF2AK2, CENPW, HERC5, UBA7, PCNA, TRIM25, UBE2L6, ATM, USP18
